# neuron differentiation

Organism: Danio rerio
Source: Gene Ontology annotations
Aspect: biological process
Further genes annotated only to more specific terms: 566
Evidence codes: IBA biological aspect of ancestor; IEA electronic annotation; IGI genetic interaction; IMP mutant phenotype; ISS sequence or structural similarity

The process in which a relatively unspecialized cell acquires specialized features of a neuron.

Genes annotated directly (16):
- crx (cone-rod homeobox): acts upstream of or within, IMP PMID:15081370
- sox3 (SRY-box transcription factor 3): acts upstream of or within, IMP PMID:18572157 | involved in, IBA
- slbp (stem-loop histone mRNA binding protein): acts upstream of or within, IMP PMID:30695021
- smo (smoothened, frizzled class receptor): acts upstream of or within, IMP PMID:18060804
- med12 (mediator complex subunit 12): acts upstream of or within, IMP PMID:17088561
- alcama (activated leukocyte cell adhesion molecule a): acts upstream of or within, IMP PMID:19107846
- gli1 (GLI family zinc finger 1): acts upstream of or within, IMP PMID:13129844
- otpb (orthopedia homeobox b): acts upstream of or within, IGI with otpa, ZFIN:ZDB-GENO-130128-13 PMID:24073233; IMP PMID:24073233 | involved in, IBA
- mib1 (MIB E3 ubiquitin protein ligase 1): acts upstream of or within, IMP PMID:15013799
- atp2b2 (ATPase plasma membrane Ca2+ transporting 2): acts upstream of or within, ISS
- shha (sonic hedgehog signaling molecule a): acts upstream of or within, IMP PMID:12843251; IMP PMID:16502420 | involved in, IEA
- tfap2a (transcription factor AP-2 alpha): acts upstream of or within, IMP PMID:14534139; IMP PMID:14985255
- shhb (sonic hedgehog signaling molecule b): acts upstream of or within, IMP PMID:16502420 | involved in, IEA
- slc16a2 (solute carrier family 16 member 2): acts upstream of or within, IMP PMID:24877564
- fgf8a (fibroblast growth factor 8a): acts upstream of or within, IMP PMID:12843251
- draxina (dorsal inhibitory axon guidance protein a): acts upstream of or within, IMP PMID:22265871

Genes annotated directly: involved in, IBA (61):
- acsl3a (acyl-CoA synthetase long chain family member 3a)
- ascl1a (achaete-scute family bHLH transcription factor 1a)
- ascl1b (achaete-scute family bHLH transcription factor 1b)
- dtnba (dystrobrevin, beta a)
- dtnbb (dystrobrevin, beta b)
- emx1 (empty spiracles homeobox 1)
- en1a (engrailed homeobox 1a)
- en2a (engrailed homeobox 2a)
- en2b (engrailed homeobox 2b)
- erbb3a (erb-b2 receptor tyrosine kinase 3a)
- her4.3 (hairy-related 4, tandem duplicate 3)
- her4.4 (hairy-related 4, tandem duplicate 4)
- insm1a (INSM transcriptional repressor 1a)
- insm1b (INSM transcriptional repressor 1b)
- insm2 (INSM transcriptional repressor 2)
- irx4a (iroquois homeobox 4a)
- irx4b (iroquois homeobox 4b)
- irx5a (iroquois homeobox 5a)
- irx6a (iroquois homeobox 6a)
- lhx1a (LIM homeobox 1a)
- lhx2a (LIM homeobox 2a)
- lhx2b (LIM homeobox 2b)
- lhx3 (LIM homeobox 3)
- lhx4 (LIM homeobox 4)
- lhx5 (LIM homeobox 5)
- lhx8b
- lhx9 (LIM homeobox 9)
- lmx1a (LIM homeobox transcription factor 1, alpha)
- nrbp2a (nuclear receptor binding protein 2a)
- rtn1b (reticulon 1b)
- rtn2a (reticulon 2a)
- rtn3 (reticulon 3)
- si:ch211-114n24.6 (si:ch211-114n24.6)
- si:ch73-383l1.1 (si:ch73-383l1.1)
- snpha (syntaphilin a)
- snphb (syntaphilin b)
- sox14 (SRY-box transcription factor 14)
- sox19a (SRY-box transcription factor 19a)
- sox19b (SRY-box transcription factor 19b)
- sox1a (SRY-box transcription factor 1a)
- sox1b (SRY-box transcription factor 1b)
- sox2 (SRY-box transcription factor 2)
- sox21a (SRY-box transcription factor 21a)
- sox21b (SRY-box transcription factor 21b)
- tuba1b (tubulin, alpha 1b)
- tuba1c (tubulin, alpha 1c)
- vax1 (ventral anterior homeobox 1)
- vax2 (ventral anterior homeobox 2)
- wnt1 (wingless-type MMTV integration site family, member 1)
- wnt10a (wingless-type MMTV integration site family, member 10a)
- wnt10b (wingless-type MMTV integration site family, member 10b)
- wnt11f2 (wnt 11, family member 2)
- wnt16 (wingless-type MMTV integration site family, member 16)
- wnt2 (wingless-type MMTV integration site family member 2)
- wnt4 (wingless-type MMTV integration site family, member 4)
- wnt5b (wingless-type MMTV integration site family, member 5b)
- wnt6a (wingless-type MMTV integration site family, member 6a)
- wnt6b (wingless-type MMTV integration site family, member 6b)
- wnt7ab (wingless-type MMTV integration site family, member 7Ab)
- wnt7ba (wingless-type MMTV integration site family, member 7Ba)
- wnt8a (wingless-type MMTV integration site family, member 8a)

Genes annotated directly: involved in, IEA (10):
- baiap2b (BAR/IMD domain containing adaptor protein 2b)
- arxb (aristaless related homeobox b)
- prdm12b (PR domain containing 12b)
- myo7aa (myosin VIIAa)
- erbb4b (erb-b2 receptor tyrosine kinase 4b)
- myo7ab (myosin VIIAb)
- baiap2a (BAR/IMD domain containing adaptor protein 2a)
- arxa (aristaless related homeobox a)
- zgc:158689 (zgc:158689)
- fat4 (FAT atypical cadherin 4)

Identifier: GO:0030182
Parent terms: is a cell differentiation; part of generation of neurons
Child terms with annotated genes: noradrenergic neuron differentiation (2); central nervous system neuron differentiation (83); hair cell differentiation (54); mechanoreceptor differentiation (64); photoreceptor cell differentiation (81); neuron fate commitment (33); neuron development (528); peripheral nervous system neuron differentiation (17); neuroendocrine cell differentiation (6); dopaminergic neuron differentiation (8); GABAergic neuron differentiation (8); glutamatergic neuron differentiation (5)
